Organism: Mus musculus
Source: DoRothEA, low-confidence levels D and E
Confidence scale: A (highest, curated) to E (lowest, predicted from motifs or co-expression)

Confidence E, negative mode of regulation (1):
- Cdkn1a (cyclin dependent kinase inhibitor 1A)

Confidence E, positive mode of regulation (1007):
1700113H08Rik, 4932415D10Rik, 5430401F13Rik, A530016L24Rik, Abca9, Abcb1a, Abcb1b, Abcb9, Abhd12b, Acaa2, Ace, Acot11, Acsl1, Acta2, Actr2, Acvrl1, Adam15, Adam33, Adamts10, Adamts17, Adamts5, Adamts6, Adamts7, Adamtsl2, Adcy4,
Adcy5, Adcy6, Adcyap1r1, Add3, Adgra2, Adgra3, Adgrb3, Adgrd1, Adgrf5, Adgrl1, Adgrl3, Adissp, Adk, Adra1d, Adra2c, Adss1, Adtrp, Afap1l2, Agtpbp1, Ahctf1, AI467606, Aif1l, Ajm1, Akna, Akp3,
Alg9, Alpi, Alppl2, Als2cl, Angpt4, Ank3, Ankrd28, Ano1, Aoc3, Aox1, Apba3, Apbb2, Aplnr, Apoe, Apol10a, Apol10b, Apol11a, Apol11b, Apol9a, Apol9b, Aqp5, Arap3, Arhgap15, Arhgap17, Arhgap27,
Arhgap4, Arhgap44, Arhgap6, Arhgap8, Arhgdib, Arhgef1, Arhgef10l, Arhgef15, Arhgef17, Arhgef2, Arhgef25, Arhgef40, Arl15, Armc1, Arsb, Arvcf, Asb18, Asb9, Astn2, Asxl3, Atg4d, Atm, Atp10a, Atp1a2, Atp2a3,
Atp2b4, Atp6v1c1, Atraid, Atxn2, Avpr2, B4galnt1, B9d1, Bach1, Bahcc1, BC061212, BC080695, Bcam, Bcap29, Bcl10, Bcorl1, Bgn, Bhlhe22, Bivm, Bkgd, Bmp4, Bmp6, Bmx, Borcs8, Brsk2, Bsn,
Btbd3, Btnl9, C130073F10Rik, C1qtnf1, C1qtnf2, C1qtnf3, C1qtnf6, C87414, C87499, C87977, Cabin1, Cabp1, Cacna1a, Cacna1c, Cacna1h, Cacnb3, Calhm2, Camkk2, Card10, Caskin2, Casq2, Cavin1, Cavin3, Cbfa2t3, Cc2d1a,
Ccdc125, Ccdc149, Ccdc18, Ccdc184, Ccdc3, Ccdc97, Ccl21a, Ccl21b, Ccl21c, Ccl21d, Ccm2l, Ccn4, Ccr10, Ccser2, Cd1d1, Cd1d2, Cd248, Cd300e, Cd300lg, Cd81, Cdc42ep1, Cdc42ep5, Cdh18, Cdh24, Cdh5,
Cdh6, Cdhr2, Cdk18, Ceacam15, Ceacam9, Celf4, Cep131, Cep162, Cep89, Chek2, Chmp7, Chn1, Chrd, Chst1, Ciita, Cit, Cldn18, Cldn5, Clec14a, Clec3b, Clec9a, Clk2, Clmn, Cmtm3, Cnrip1,
Cntfr, Cntrl, Col16a1, Col18a1, Col1a1, Col1a2, Col3a1, Col4a2, Col4a5, Col5a3, Col6a2, Colec11, Commd1, Commd1b, Copa, Copz2, Coq10a, Coro6, Cox4i2, Coxfa4l2, Cplx1, Cpne1, Cpne2, Crhr2, Crip1,
Crip2, Crlf1, Crnn, Csdc2, Csmd3, Csn1s1, Cspg4, Csrp2, Cst11, Cul1, Cx3cl1, Cxcr5, Cyb5r4, Cyba, Cygb, Cyp1a2, Cyp4x1, Cystm1, Cyth3, Cyyr1, D630003M21Rik, Dach1, Dact3, Dbndd2, Dcaf10,
Dcbld1, Ddah1, Ddah2, Ddx27, Dedd, Dennd2a, Dennd2b, Dennd3, Dgkz, Dhh, Dipk1b, Dipk2b, Dlgap4, Dmac2l, Dmpk, Dmwd, Dock6, Dock9, Dpysl3, Drd1, Dstyk, Dtx3, Dusp19, Dusp6, Dxo,
Ebf1, Ebf4, Ecm1, Ecm2, Ecrg4, Ecscr, Edar, Eddm3b, Ednra, Eepd1, Efcc1, Efemp2, Efnb1, Efs, Egfl7, Ehbp1l1, Ehd2, Eif2ak4, Eif3f, Elk3, Eln, Emilin1, Emp2, Eng, Enho,
Enpp2, Entpd2, Epas1, Epha10, Epha3, Ephb1, Epor, Ercc1, Ercc5, Erfe, Erg, Esam, Esrra, Eva1b, Exoc3l, Exoc3l2, Exoc6, Fabp1, Fads3, Fam131c, Fam135a, Fam162b, Fbln2, Fbln7, Fbxo17,
Fbxo8, Fcgrt, Fcsk, Fgd2, Fgd3, Fgd5, Fgf4, Fhip1a, Fhl5, Fhod1, Fkbp10, Fkbp15, Fli1, Flt4, Fmn2, Fmnl3, Fnip1, Foxb1, Foxc1, Foxc2, Foxf2, Foxl1, Foxl2, Foxs1, Frmd3,
Frmd6, Frmd8, Frzb, Fst, Fxyd1, Fyb2, Fyn, Fzr1, Gab3, Gabbr1, Galnt10, Galnt16, Gas2l1, Gas6, Gata2, Gdi1, Gem, Ggt5, Ghr, Gigyf2, Gimap1, Gimap4, Gipc3, Gja4, Gja5,
Gjc1, Gli1, Glra3, Gnai2, Gnb5, Gng10, Gng11, Gp6, Gper1, Gpr17, Gpr173, Gpr20, Gpr22, Gprc5a, Gprc5c, Gpsm1, Gpx8, Gramd1b, Grb10, Gria1, Grid1, Grik5, Grin1, Grip2, Grk5,
Gsdmd, Gucy1a2, Gucy1b1, Gzmk, Hadha, Hapln2, Has3, Hat1, Hdac7, Heatr4, Hectd4, Hepacam, Hey2, Heyl, Hhip, Hid1, Higd1b, Hip1, Hivep1, Hlx, Hnrnpc, Hoxa3, Hoxb2, Hr, Hrc,
Hsbp1l1, Hspa12b, Hspa8, Hspb2, Hspb6, Hspb7, Htr1b, Htra3, Hyal2, Icam2, Iffo1, Igfbp7, Il17re, Il19, Il21r, Il7r, Inf2, Inpp5e, Ipo11, Ipo9, Irag1, Irak3, Islr, Islr2, Isyna1,
Itga1, Itga11, Itga7, Itga8, Itgb4, Itih3, Itih5, Itm2c, Itpripl1, Jag1, Jag2, Jam2, Jmjd4, Kank2, Kank3, Katnbl1, Kcna5, Kcnab1, Kcnip3, Kcnip4, Kcnq4, Kcnt1, Kctd1, Kel, Kif17,
Kirrel1, Klc1, Klf2, Klhl12, Klhl30, Krtap1-5, Krtap3-2, Krtap3-3, Krtap5-2, Ksr1, Lag3, Lama3, Lama4, Lama5, Lamb2, Lamc3, Lbh, Lcat, Ldb3, Ldoc1, Lgi4, Lgr6, Lims2, Lin54, Lingo1,
Lipt2, Lix1l, Lmna, Lmo2, Lmo7, Lmod1, Lmx1a, Loxl3, Lrig1, Lrrc10b, Lrrc32, Lrrc4b, Lrrc71, Lrrc75a, Ltbp3, Ltbp4, Lyl1, Lypd2, Lzts2, Magi3, Map2k5, Map3k11, Map3k12, Map3k2, Mapk10,
Mapk11, Mapk12, Mapk3, Marveld1, Marveld2, Masp2, Mcam, Mcf2l, Mecp2, Med21, Meis1, Meox2, Mesp1, Mesp2, Mettl15, Mfap4, Mgat5b, Mgll, Mical1, Mical2, Mmp2, Mmp23, Mmp28, Mmrn2, Mms22l,
Mob2, Mrc2, Mrgprf, Mroh6, Mrps28, Msra, Mtarc2, Mterf2, Muc3a, Mug1, Mug2, Mus81, Mustn1, Mxra8, Myh11, Myl2, Myl9, Myo15b, Myo1b, Myo3a, Myod1, Myom1, Myzap, Naaa, Naaladl1,
Nadsyn1, Naga, Nanos3, Nap1l5, Nbl1, Ndufa6, Ndufaf2, Nek11, Nes, Neto1, Neurl1b, Nfasc, Nfatc4, Nherf2, Nhp2, Nkd2, Nkrf, Nkx2-3, Nlgn1, Nlrc3, Nmi, Nol7, Notch2, Notch3, Nova2,
Npdc1, Npnt, Nppa, Npr1, Nps, Npsr1, Nr2f2, Nrap, Nrarp, Nrgn, Nrip2, Nrk, Ntf3, Ntn4, Ntrk2, Ntrk3, Numb, Nxpe4, Oc90, Ocrl, Odad3, Olfml2a, Olfr403, Olfr43, Oog1,
Oog2, Oog3, Oog4, Or10a2, Or10a5, Or13a1, Or1b1, Or51e1, Or51e2, Or52b6, Osbpl7, Otulin, Oxct1, P2rx1, P2ry2, P3h1, Pabpn1l, Pald1, Palm, Parp6, Patj, Pcbp4, Pcdh1, Pcdhb18, Pced1b,
Pcgf2, Pde1b, Pde3a, Pde4c, Pde7b, Pdgfrb, Pdzd4, Pear1, Pgf, Pgghg, Pgrmc2, Pinlyp, Pip4k2a, Pip5k1b, Pkdcc, Pkn3, Pkp4, Pla1a, Plac9, Plcb4, Plce1, Plcg1, Plcg2, Plekha5, Plekhg2,
Plekhg3, Plekhh3, Pln, Plvap, Plxdc1, Plxnb1, Plxnd1, Pnma8b, Podnl1, Pomt1, Ppfia4, Ppm1j, Ppp1r12c, Ppp1r14a, Ppp1r8, Ppp4r1, Ppp6r1, Ppp6r2, Ppt2, Prag1, Pramel1, Pramel11, Pramel12, Pramel13, Pramel14,
Pramel15, Pramel16, Pramel17, Pramel39-ps, Pramel4, Pramel48, Pramel5, Pramel52-ps, Pramel55, Pramel6, Pramel7, Prdm16, Prelp, Prkcsh, Prkcz, Prlr, Prmt3, Proser2, Prph, Prr29, Prrt1, Prss51, Prx, Psmb7, Psmc2,
Psors1c2, Ptgdr, Ptgir, Pth1r, Ptk7, Ptpn20, Ptprb, Pttg1ip, Rab27a, Rab34, Ralbp1, Ramp2, Ramp3, Rapgef3, Rapgef6, Rarres2, Rasal1, Rasal2, Rasal3, Rasd2, Rasgrp2, Rasl12, Rassf1, Rassf8, Rbm15b,
Rbm24, Rbm28, Rbpms, Rbpms2, Rcan2, Rcan3, Rcn3, Rem1, Rergl, Rest, Retsat, Rex1bd, Rflna, Rfpl4, Rgl3, Rgs11, Rgs3, Rgs5, Rgs7bp, Rhbdf1, Rhoj, Ripk3, Ripor1, Ripor3, Rnase6,
Rnf152, Robo4, Rpl32, Rps18, Rras, Rreb1, Rtkn, Runx1t1, Rusc2, S100a1, S100a13, Samd3, Samm50, Sarm1, Sash3, Scarf1, Scarf2, Scgb3a2, Scn3a, Scn4b, Sec14l1, Selenbp1, Selenbp2, Sema3g, Sema5b,
Septin8, Septin9, Serp2, Serpinb1a, Serpinb1b, Serpinb1c, Sh2d3c, Shank3, Shroom1, Shroom4, Sigirr, Sipa1, Slamf7, Slc11a1, Slc12a4, Slc19a1, Slc22a1, Slc25a24, Slc25a27, Slc26a10, Slc26a5, Slc26a8, Slc38a11, Slc39a13, Slc44a2,
Slc45a1, Slc6a1, Slc6a16, Slc6a2, Slc6a9, Slf2, Slit2, Slitrk2, Smad6, Smarcd3, Smim12, Smtnl2, Smyd3, Sncg, Snorc, Snx33, Sod3, Sorbs2, Sorbs3, Sox13, Sox17, Sox18, Sox6, Spaca3, Specc1,
Speg, Spindoc, Spink14, Spon2, Srebf1, Srl, Sstr1, Ssu2, St6galnac6, Stard8, Stat1, Stat6, Sting1, Stk11, Stk17b, Stk3, Strbp, Stum, Stx16, Suclg2, Supt5, Susd2, Susd5, Sv2a, Syap1,
Sycp2, Syde1, Syne2, Synpo, Synrg, Sypl2, Syt9, Sytl2, Taar8a, Taar8b, Taar8c, Taf6, Tal1, Tamalin, Taok2, Tars1, Taz, Tbc1d1, Tbc1d25, Tbkbp1, Tbx18, Tbx3, Tbxa2r, Tcf15, Tcf21,
Tcf7l1, Tcf7l2, Tdo2, Tecpr1, Tek, Tfap4, Tff3, Tgfb1i1, Thap1, Thnsl2, Thoc2, Thoc5, Thsd1, Thsd7a, Tie1, Tinagl1, Tle2, Tm6sf2, Tmc4, Tmc6, Tmc7, Tmc8, Tmcc2, Tmco6, Tmed10,
Tmem100, Tmem119, Tmem164, Tmem200b, Tmem204, Tmem213, Tmem240, Tmem255b, Tmem259, Tmem273, Tmem44, Tmem72, Tmem74b, Tnfrsf13c, Tnfrsf14, Tnfrsf18, Tnfrsf19, Tnfrsf8, Tnfsf12, Tnpo3, Tns1, Tns2, Topors, Tram2, Trappc12,
Trim3, Trim39, Trim46, Trim47, Trip10, Trp53i13, Trpm4, Trpv2, Trrap, Tsc1, Tspan4, Tspan7, Tspan9, Tspoap1, Ttc21a, Txndc9, Ube3d, Unc5c, Urgcp, Ushbp1, Usp34, Usp4, Usp40, Usp49, Usp54,
Vamp5, Vash1, Vav2, Vezt, Vim, Vipr1, Vrk3, Vsig2, Wdr35, Wdr86, Wfdc1, Wipf3, Wnt2b, Wnt6, Wtip, Zap70, Zbtb46, Zc3h13, Zcchc7, Zfp13, Zfp185, Zfp202, Zfp282, Zfp324, Zfp629,
Zfp661, Zfp692, Zfp961, Zfy1, Zfy2, Zhx3, Znrf4

Transcription factor: Tbx2 (T-box 2)
